Gene list: cellular response to amino acid starvation (GO:0034198)
Species: Danio rerio
Database: FishEnrichr library GO Biological Process 2018
Set type: genes annotated to a Gene Ontology biological process

Genes (13):
- dap (death associated protein)
- dap1b
- depdc5 (DEP domain containing 5, GATOR1 subcomplex subunit)
- impact (impact RWD domain protein)
- nprl2 (NPR2 like, GATOR1 complex subunit)
- nprl3 (NPR3-like, GATOR1 complex subunit)
- rnf152 (ring finger protein 152)
- samtor (S-adenosylmethionine sensor upstream of mTORC1)
- sesn1 (sestrin 1)
- sesn2 (sestrin 2)
- sesn3 (sestrin 3)
- si:ch211-125a15
- si:zfos-80g12
